Organism: Caenorhabditis elegans
Source: TF2DNA, genes with a predicted binding site upstream (part 1 of 3)

Predicted targets (7650):
Y57A10A.1, eif-2D, W08E12.5, gtnt-53, srd-58, C50B8.5, fbxb-21, ferl-1, Y23H5B.3, cyp-14A3, tra-2, smc-6, pnp-1, ztf-28, trap-1, C50F2.5, B0361.11, irld-29, twnk-1, W03A5.2, srj-20, srbc-61, clec-67, pals-23, Y37H9A.5,
Y47G6A.25, rsef-1, pals-2, F11C1.1, K08E5.1, nhr-11, acdh-2, psf-1, Y71G12B.31, atp-2, srw-16, Y111B2A.21, dhhc-2, sucl-2, nhr-79, Y53F4B.12, eif-3.B, F59D6.1, jkk-1, Y59C2A.2, ceh-51, dml-1, mgrn-1, copa-1, sumv-1,
hsd-3, aqp-6, tkr-1, Y119D3B.21, spe-46, strl-1, F39H2.3, K03B8.11, madd-2, try-6, mlt-9, dsl-6, gsr-1, fmi-1, Y48D7A.1, R07E5.11, C04A11.1, pmt-1, glb-27, C15B12.9, sem-5, col-38, C46E10.2, K08D8.5, Y71G12B.10,
gnrr-3, Y87G2A.19, nceh-1, F32A11.1, rrf-2, srx-6, Y32F6A.5, F40E3.7, ztf-31, capg-1, crls-1, elpc-2, skp-1, math-1, mdt-15, kin-32, sre-12, nssp-17, M02D8.7, fox-1, F57A10.2, K03B8.4, Y50D4B.4, Y22D7AL.7, K02E11.7,
vab-19, C31C9.6, C11D2.3, F52B11.2, fbxa-201, VZK822L.2, lron-14, T21C12.8, T02H6.8, hlh-17, hsr-9, rgs-7, lin-42, clec-139, srv-25, idpc-3, Y43F8C.9, Y48E1C.2, arrd-24, C27A2.8, scc-2, F56C3.10, rnf-121, sra-13, rcq-5,
sri-31, fbxa-149, F56D5.2, B0410.3, ZK154.5, daam-1, srdf-3, T26E3.7, fbxc-7, K04F1.9, T25D1.1, cec-7, dkf-1, hrg-13, F53B3.5, mrpl-35, gcna-1, nipi-3, Y48G10A.1, Y49E10.21, ugt-28, F59A6.2, clec-3, erfa-3, C09E7.5,
npr-33, sqrd-1, C26C6.6, lgc-31, mltn-12, F13A7.1, cyp-33C11, spp-21, F31E3.2, C26F1.1, szy-4, C55A6.12, frg-1, T11G6.4, clec-90, dhhc-7, M04G7.2, sulp-5, srx-2, F56A8.4, csp-1, ets-8, hpr-17, str-55, mrps-21,
acox-1.5, T04A11.5, D2062.13, nlp-25, hpo-2, srw-130, C16A3.2, vdac-1, F49F1.9, F33H12.7, K04F10.7, pas-7, Y37D8A.25, lin-5, ZK829.7, tsp-14, F58G1.3, oac-32, D2045.9, srd-44, spp-9, zeel-1, rfc-3, subs-4, hsp-16.41,
T25B6.4, W04A8.6, pfd-6, cal-6, set-25, nlp-2, F39B2.3, grl-2, Y57E12AR.1, F59A1.13, sly-1, rps-13, pbo-1, clec-251, C02B10.4, T13F2.4, Y106G6E.8, vps-52, sri-4, F26D2.16, dpf-6, F41G3.5, K09C6.3, Y97E10AL.1, Y39A1A.10,
AC3.5, C48B6.4, bath-23, pif-1, rsp-3, ifta-1, ppfr-2, srh-236, B0001.4, scav-3, C09E7.6, nhr-249, C06A1.6, C06A6.4, lido-17, Y73F8A.13, cog-1, rabr-4, clec-73, C15F1.5, cyp-33C7, Y60A9A.1, F02C9.2, col-17, bath-29,
Y38E10A.1, mtm-9, T08G2.2, Y47G6A.31, eas-1, wac-1.2, K09F6.4, F46F5.15, Y57G11C.36, ngn-1, fbxl-2, F35D11.4, 21ur-10290, malt-1, ima-1, srh-286, mre-11, fem-2, zipt-2.4, thoc-7, R11H6.4, lpr-3, Y37F4.7, H05L14.2, K02E11.3,
C17G1.5, M03C11.3, dnj-23, T19C3.3, wago-5, crld-1, C01G10.1, F23C8.12, Y34D9A.3, mlc-7, pkc-2, T16G1.9, epg-5, puf-7, kvs-5, ZK688.11, idh-2, W10G11.19, Y48G1C.8, ssq-1, srz-85, Y39B6A.13, W02A2.9, nas-1, acl-3,
acdh-3, mis-12, msd-2, F49D11.2, F36H1.12, asp-19, copb-1, dpy-14, C47E12.13, C13G3.1, lonp-1, C40H5.2, K05F6.8, F27B3.5, ndub-3, cnnm-2, oac-5, pqn-26, cest-34, eyg-1, lgl-1, gly-10, H02F09.3, F38A1.15, goa-1,
srh-219, nmat-1, pals-3, oac-56, C36B1.13, let-504, Y39G10AL.1, dyb-1, srt-6, him-4, F35H12.6, Y59E9AL.5, angl-1, F58G1.8, ace-4, Y59E1B.2, set-9, ZK688.4, dpy-23, srd-3, srd-36, lev-11, F59A6.10, pigm-1, ZK1236.5,
kin-31, C24A11.2, R04A9.1, klc-1, ppfr-4, T21H3.1, mrpl-44, W01B6.5, gmap-1, abu-10, nhr-2, sedl-1, snt-7, D1086.1, fbxa-39, srw-67, F53F4.7, zfp-3, T04D3.5, Y57E12AL.1, clc-26, htas-1, mca-2, Y45F10B.15, skpo-1,
vet-6, ZK39.10, unc-47, C24H12.2, hpo-9, R06C1.4, srw-68, psa-3, ttr-16, emb-27, ect-2, Y38C1BA.1, C05D12.1, F22H10.3, Y67D2.5, F22E5.11, T08G3.11, clr-1, F32B4.2, zmp-1, lim-4, cyp-13A11, F26A1.14, T06E6.1, F40G12.6,
ama-1, fbxc-48, C52E2.5, ent-5, ztf-2, F46B3.23, klp-18, dkf-2, smo-1, cyn-7, scl-27, hum-10, Y39B6A.10, tbc-3, rle-1, W01H2.2, F14H3.4, cebp-2, Y61B8A.6, npr-40, rgl-1, dlst-1, fbxb-85, scl-6, F07E5.9,
cgt-3, bra-2, etc-1, srh-282, F22F1.3, Y46G5A.18, pro-1, oac-35, atg-16.2, T26G10.4, nspg-8, Y44A6D.1, sre-45, Y73B3B.3, oac-20, K12C11.1, qns-1, F54B11.7, exo-1, D2062.5, clec-66, tbx-9, K07A1.5, F22G12.4, inx-17,
C46H11.1, F48C1.11, Y70C5B.1, nasp-2, acr-2, F25H5.10, W03B1.3, F55G11.7, best-14, C37C3.10, mltn-6, bub-1, ZC404.2, Y39H10A.4, B0495.5, nola-3, Y113G7B.27, mob-3, atf-8, sod-1, asic-1, srg-41, npr-18, H25K10.4, clpf-1,
srh-22, cep-1, F37A4.1, srg-67, Y71H2AM.11, smi-1, ndrr-2, Y15E3A.3, hrde-1, atl-1, ech-3, T02H6.1, T16A9.3, str-175, imp-2, rpoa-2, hut-1, cdc-25.3, ins-9, F55G1.7, ncx-1, C26G2.2, bbs-5, nhr-209, C14B1.3,
ceh-81, F45H10.2, W08G11.5, W04H10.1, F26F2.4, Y110A2AM.1, C35E7.11, F36D3.1, T22C8.3, fat-7, flh-1, F08F3.6, Y43F11A.1, teg-1, let-522, bcl-11, F36A4.4, Y17D7C.2, clec-138, Y43F8C.15, znfx-1, srz-5, fbxc-16, srsx-40, unc-71,
unc-69, thn-1, F14D2.11, srh-283, ZC84.7, rab-37, Y75B8A.44, amph-1, T21C12.4, gst-43, K02E10.5, nspd-1, ntc-1, grd-11, rpi-1, F27C1.13, ilys-2, nlf-1, H18N23.2, col-131, ZC449.5, cnd-1, F29A7.8, srt-26, Y68A4A.10,
K07C11.8, num-1, his-59, srx-97, Y75B8A.10, Y39A3CL.3, fbxb-34, K02A6.3, cogc-2, mls-2, Y51F10.3, R10E4.9, T28A11.16, F54E2.2, sdz-16, T07A9.15, csn-2, irg-2, pqn-72, bcs-1, R10E12.2, aars-1, F49E2.2, C32E8.12, Y105C5B.18,
let-502, hmg-1.2, tsg-101, T04D3.1, T02H6.9, srbc-50, slcf-2, Y64G10A.2, glp-1, pin-2, ndx-1, dnc-2, T07C12.10, hlh-14, vps-50, vha-20, srh-269, pars-1, sdz-10, mans-3, sdha-1, Y59E9AL.36, T08B2.3, Y75D11A.2, C48E7.1,
yop-1, srt-74, bus-19, tmem-189, Y56A3A.6, ndx-9, rps-15, clec-166, dbd-16, srj-21, T05F1.2, gldi-6, Y18D10A.11, Y55D5A.2, F15G9.2, fbxa-136, ugt-31, srbc-70, R12C12.9, ntl-4, best-26, R06C7.2, srpa-68, sra-7, clec-12,
top-1, T21E8.5, slc-17.2, immt-1, ZK470.6, nduf-7, C15H9.9, fbxa-90, F21H7.2, pry-1, Y73B3A.7, somi-1, B0041.8, pitr-1, ssp-37, cyp-35D1, bmk-1, C24H11.2, Y94H6A.3, R74.8, F46B6.4, C14C6.12, Y57G11C.8, rilp-1, tin-44,
col-3, math-11, Y48G10A.6, Y57A10C.10, W04G5.7, ZC15.10, K08D10.14, col-104, Y43D4A.5, nhr-256, ZK909.3, C07F11.2, srt-33, ZK899.7, cfim-2, sek-6, rpb-8, swsn-1, srd-8, djr-1.1, wwp-1, C39B10.3, C31B8.16, T23B7.2, cec-2,
F55H12.7, sfxn-1.5, B0205.5, drp-1, T24F1.7, ttr-19, nfs-1, ZC449.8, dgk-5, twk-30, catp-8, F56C11.3, cdc-25.1, lin-1, Y111B2A.1, spin-4, F31F6.3, F55H12.2, djr-1.2, fbxa-53, ivd-1, Y48G10A.2, unc-44, T09F3.5, his-2,
Y38H6A.3, C35B1.5, pqn-54, crp-1, evl-14, ceh-87, gpa-1, C05B5.17, R08F11.4, nhr-255, F02E11.7, H06H21.11, Y47G7B.2, deps-1, C47E12.12, clec-98, twk-2, ran-4, gcy-29, fbxb-100, srb-15, icpp-55, abu-3, pqn-2, F07E5.4,
Y17D7B.2, F40F9.10, duxl-1, nlp-3, T06D8.10, C30G4.7, Y67H2A.10, srh-56, K01A11.3, cpt-5, nas-38, lap-2, T07D3.3, Y73B3B.1, hrg-11.4, daao-1, rgs-4, sup-35, lin-66, daf-28, F48E3.9, mrp-3, ttr-46, ZC21.6, abts-1,
sftb-1, Y77E11A.3, ser-7, Y66A7A.9, C47F8.5, pdp-1, nssp-44, D1086.11, F34D10.4, rpl-39, ZK1321.4, srz-66, hacd-1, F46E10.3, Y37D8A.19, slc-25A18.1, vglu-3, Y71G10AR.4, irld-60, C12D5.9, nssp-21, F26G5.1, F45D11.5, tmc-1, F53B6.13,
nhr-64, pqn-21, xpb-1, snr-3, nlg-1, scrm-5, srw-99, mtre-1, Y54H5A.2, mihp-1, str-267, C06A6.2, osgn-1, srw-53, vps-2, C18H2.2, ncs-5, Y38F2AL.6, spd-2, Y48G9A.9, R186.8, eif-2A, str-243, eng-1, tsp-13,
D1022.9, arx-5, fbxb-52, fbxc-58, C03H5.5, srj-11, Y48A6B.10, gmn-1, rpy-1, rpn-5, mag-1, cdc-26, zyg-8, trpp-5, ttr-13, Y38E10A.3, F26E4.4, clec-148, F37B12.3, srab-21, Y69A2AR.16, ptp-1, C01G10.17, Y39G8C.2, C09F5.3,
dhs-1, rml-5, K09C4.5, vrk-1, clec-88, F49C12.4, bca-2, nspe-4, nhr-65, ubc-7, pqn-92, mex-3, F10D7.4, str-13, srv-10, rbc-2, F56F4.3, M01G5.1, taf-11.3, afd-1, Y59H11AM.4, math-48, M03C11.1, Y20C6A.1, ift-139,
mpst-5, Y49E10.16, T01D1.5, egrh-2, H11E01.3, Y32H12A.7, dos-3, C02B8.1, saeg-2, magu-3, otpl-5, klp-7, T24A6.7, ifc-1, W10C8.6, nlp-69, clik-1, grh-1, Y82E9BR.18, ZC449.4, lin-40, mog-5, mtcl-1, nssp-19, C07G1.6,
srh-170, Y41D4A.4, C04F6.7, F21F3.6, F10D11.5, sup-1, ZK795.3, vab-2, C03B8.3, lsy-13, srx-55, B0454.6, his-20, hasp-2, Y22D7AL.11, F18A11.5, srh-243, klo-2, Y39A1A.2, F37A4.2, rpl-27A, glb-19, ttx-7, gst-4, ima-2,
K03B8.8, rif-1.1, ZK742.4, Y60A9.1, vkmt-1, nca-2, F35C11.3, gskl-2, srx-16, pgap-1, tag-342, plst-1, C49A9.4, T12A7.6, prg-2, str-119, srt-11, Y20F4.4, pph-4.2, dro-1, nsph-4.2, sulp-2, irld-15, srh-271, cpin-1,
vps-33.2, sms-2, oac-11, pdzd-8, twk-42, npp-15, str-40, C06H5.14, Y47H9C.12, Y82E9BL.12, C09D4.6, mrpl-23, inx-12, let-653, C36B1.9, bgnt-1.5, rga-5, psr-1, sra-32, fog-1, srh-147, Y69E1A.5, drh-3, col-39, hmg-5,
daf-37, Y32B12B.1, C35E7.9, tsp-3, mdt-26, spdl-1, clc-24, R07B7.8, fbxa-159, cbp-1, dad-1, F49E8.7, Y59A8B.25, zig-8, ath-1, F49B2.6, srh-32, K08C9.2, Y116A8C.37, K12H6.2, bckd-1A, Y39G8B.9, F26D2.15, sco-1, ikke-1,
msd-3, F19C7.6, rod-1, srw-143, ctbp-1, sli-1, rtkn-1, trcs-1, Y37D8A.8, Y50D7A.1, Y7A5A.5, F26F2.5, dnj-17, rde-4, men-1, 21ur-4153, W02F12.2, icd-2, C49F5.5, F58D2.4, bath-43, exos-4.1, F22D3.5, myo-1, C25F9.8,
Y57A10A.3, F22D6.15, sru-7, lin-18, gip-2, asp-17, mecr-2, srbc-44, dct-13, str-69, mmad-1, pus-1, F47C12.7, B0393.7, C04F5.8, nra-1, F08C6.5, D1081.11, tric-1B.2, myo-6, Y102E9.5, Y27F2A.11, F07F6.8, mcm-3AP, skr-20,
F14B8.4, tph-1, W04G5.8, hcp-1, pinn-1, ubxn-2, dnj-30, F37C4.6, inx-22, fut-4, F07E5.8, dyf-5, Y51H4A.22, F09C8.2, trp-4, T22B7.4, gtnt-8, R148.7, C14B4.2, C15F1.2, ddx-17, wago-4, T25D1.3, srw-62, ckc-1,
BE10.1, nep-22, col-90, Y48G1A.1, nspb-12, nstp-10, Y9C9A.13, C05C12.5, Y57A10C.11, T02H6.10, flh-3, npp-14, srh-289, W03D8.1, B0294.1, flp-3, T10E9.2, C45B2.8, nspe-2, C34F11.1, aakg-2, alkb-7, frk-1, C14C11.4, K08E7.4,
Y53G8B.3, F11D5.6, T14B4.1, R119.5, sca-1, C36A4.4, T20F5.8, ran-5, Y37E11AM.2, pqn-62, F43D2.3, Y23H5B.12, Y75B8A.23, siah-1, mel-46, clec-149, ndx-4, csr-1, srd-49, C50E3.12, hyls-1, efhd-1, sfxn-1.4, F53A2.9, srsx-36,
K04F10.3, Y73B3A.1, ppat-1, Y39A1A.27, T24B8.7, W05H9.4, htt-1, C02D5.4, F35F11.2, laf-1, mlk-1, F32D8.7, col-74, gadr-4, Y113G7B.28, nstp-1, wrt-1, F46F2.5, B0563.6, C54G4.3, Y119D3B.14, K02B7.3, clec-197, R07C3.13, mdt-6,
mlp-1, pcyt-2.1, patr-1, F16B4.2, Y116A8A.6, Y37D8A.2, W03F9.1, lgc-47, Y73E7A.5, rnr-1, Y12A6A.1, mksr-2, clec-37, nhr-273, Y51H7BR.7, pkn-1, H03G16.1, T26H8.4, F02E8.4, nlp-14, pals-30, F14D7.2, gtnt-50, lsy-2, irg-7,
enpp-1, pch-2, C29A12.1, R148.3, F33H12.1, fbxl-4, F35B3.1, W09C5.1, lron-9, fbxa-22, egg-1, agt-2, mut-7, M02B7.7, lgc-46, fkb-2, taf-7.1, cutl-24, bli-5, bath-37, K02F6.5, R05D7.2, nlp-45, lgg-1, nspd-2,
fbxa-133, col-139, grd-3, W09B6.4, nmad-1, Y37D8A.3, T08B6.1, polk-1, F32E10.8, C06H5.6, C06B3.7, srh-288, K09C6.8, mec-19, EGAP2.2, daf-25, Y75B8A.39, T11F8.2, haps-1, lmn-1, daf-2, ent-6, nssp-24, F57B9.8, ucr-2.1,
htp-1, sid-1, gfrl-1, T26C12.2, Y50D4C.2, ptp-3, C32B5.7, C27B7.2, F41E6.12, F53F8.3, C36B1.11, tln-1, F59A3.7, T09F3.2, Y73E7A.3, idpp-5, C38C6.5, snpc-3.1, Y47G6A.3, irx-1, gst-12, pfd-2, H12D21.9, dhs-11, vha-15,
flap-1, srw-103, Y37E11AM.3, M05D6.8, C09G5.7, C03A3.2, T23H2.3, lgc-35, cash-1, C31G12.3, dsb-3, tomm-20, C24H12.4, C16C8.21, F14F7.5, hil-4, gld-1, nhr-13, folt-1, clec-59, rnh-1.0, T06G6.4, mek-2, rfp-1, B0491.6,
C01F1.5, C14A4.8, dhs-27, pqn-82, C30B5.6, K10C2.8, F39H12.3, str-44, deb-1, shc-1, dct-12, C50A2.3, dmd-6, nas-9, irld-13, ttbk-2.2, srh-128, tag-344, hlh-8, srh-220, B0554.5, wrt-2, aakg-1, ipla-3, ZK892.6,
mct-6, ttr-26, C31G12.1, Y20F4.8, F11A5.13, sru-26, klp-6, kel-8, paa-1, Y49F6C.8, cri-3, F56B3.3, puf-5, F40G12.11, T28A11.5, C54G4.2, Y62H9A.9, C41H7.9, gtnt-33, zhp-1, str-193, pgp-13, swan-1, F55G11.2, sdhb-1,
cyp-25A3, C09B7.2, F58D12.3, hprt-1, Y23H5B.7, C45H4.14, C47G2.8, tut-1, flp-28, T24E12.6, vti-1, F13B12.1, D2023.4, rab-6.2, C06A5.8, ZK938.3, efn-3, noah-1, Y11D7A.7, ints-5, W03B1.1, C26C6.8, dhs-4, B0238.13, Y45G12C.10,
tth-1, C06H2.7, ajm-1, col-75, tebp-1, unc-27, T16G1.18, emb-1, R107.9, F32E10.9, fubl-3, ZC477.4, C33D3.5, VB0395L.1, trpl-2, F32H2.10, lips-1, T23G11.11, Y43H11AL.1, fum-1, spt-16, cdc-37, Y105E8A.14, F35C11.2, fmo-4,
ins-37, chs-1, tbc-20, mrpl-4, H11E01.2, snpc-1.1, mrpl-22, clec-184, ctns-1, T03G11.10, wrt-8, mnm-2, let-355, C52E4.7, cyn-2, Y53C12B.1, ric-19, his-3, fipr-20, nssp-71, C02F12.9, F28H6.8, rpl-15, ttr-57, C49F5.8,
dpy-9, dhhc-12, F19G12.1, smvt-1, cdk-14, puf-3, F40E12.2, ham-3, tag-296, Y82E9BR.6, R10E4.3, iglr-2, idpp-1, nhr-34, R08C7.5, W05F2.6, mpst-4, F54E2.1, ceh-44, F54D5.7, cdl-1, Y60C6A.1, appg-1, haf-6, fbxa-8,
C06B8.2, F42A10.5, mpdu-1, ZC247.1, R09H10.1, T02H6.6, pha-2, W01A11.1, del-1, F14D2.7, R02F2.6, C53H9.2, elac-2, irld-10, gcy-15, ikb-1, snrp-27, pqn-65, psme-3, hsb-1, W09G3.8, T06A10.2, C06C6.9, F01F1.2, F42E11.3,
W03D2.9, lbp-6, slc-25A32, T26H5.11, gap-2, K01B6.4, srz-44, Y46G5A.39, folt-2, frl-1, F35G2.3, K03H6.5, srx-63, pqm-96, gtnt-22, ZK909.6, oef-1, pgl-1, obr-3, srxa-11, F37C4.5, ttbk-7, W04C9.2, C47C12.2, Y54E5A.8,
scp-1, D1086.8, mtss-1, sre-42, arrd-14, mbug-1, sra-28, ruvb-1, F22E5.8, C17E7.13, F36D3.4, ppk-3, sorf-1, nape-1, srh-44, ZK418.13, Y53F4B.11, sru-23, ift-43, zip-5, F36H2.5, set-2, cand-1, mltn-2, chts-1,
taf-13, rig-3, C01F6.14, Y69A2AR.14, serp-1.2, eme-1, 2RSSE.2, C36C9.6, Y53H1B.2, F10C2.7, clec-225, ZK177.3, Y39A3CL.7, cpb-2, pinn-4, F28G4.3, gst-19, C18H7.14, col-69, T28F12.1, C06C6.8, pdhk-2, F56H6.3, gfm-1, Y48G8AL.12,
B0391.14, E02C12.8, pcp-3, D2096.11, rnp-6, B0285.3, ivph-3, nssp-30, qdpr-1, nssp-22, C26E1.1, C33B4.2, ptr-9, gly-6, ZK1307.1, Y102A5C.4, atz-1, B0454.26, T06D4.2, msp-57, C46C2.7, M153.3, srd-72, col-132, T16A1.4,
K12B6.4, Y49F6B.12, F25H9.2, C37A5.11, F19H6.5, F43E2.6, spot-1, tag-89, Y49E10.29, srw-85, lars-2, F28F8.7, F57B10.8, lem-2, K02E7.11, Y54E2A.8, F52F10.2, C10G8.8, glrx-5, Y73F4A.1, cnnm-4, ora-1, gtnt-58, elc-1, nspg-5,
K09C4.4, nlp-58, F36D1.10, C18F10.2, nhr-41, C39B5.2, mage-1, cest-12, C34F6.1, nlp-29, C16C8.9, aqp-1, col-135, rbm-5, tpan-1, Y57G11C.30, nas-13, Y38F2AR.6, rnst-2, Y119C1B.12, ZK380.2, nspe-1, Y53G8AR.1, ctn-1, T01C8.3,
R01B10.2, cyb-2.2, metl-6, ile-2, Y69A2AR.23, T05E12.9, ins-35, W08A12.2, prmt-4, fbxa-176, F37F2.2, nish-1, daf-5, B0524.2, K06A4.10, R09H10.2, Y73B3A.3, ddp-1, F59B10.6, pid-1, linc-29, nssp-37, Y32G9A.3, btb-21, C06C3.10,
M117.1, T21E12.5, ribo-1, cdk-1, F28B1.4, K08F4.3, abhd-11.2, C05G5.3, fis-2, bath-30, tat-3, srj-54, fbxb-107, math-27, F54C8.1, ubxn-4, F10E9.5, F36A2.9, nhx-3, his-7, F29B9.1, hrpa-1, W04B5.1, ZK632.14, C18A11.1,
F52C12.6, C06C6.1, thum-1, vtip-1, his-22, iffb-1, C18H9.5, glr-7, C29E4.15, aex-6, F27D4.8, igdb-1, F10G7.12, set-5, ztf-29, clec-146, W04G3.5, dlc-2, spe-49, K04E7.1, fbxa-56, nhr-92, srsx-2, C45B2.6, K09H9.9,
C12D12.1, klp-16, spe-55, twk-14, F02H6.4, fau-1, C13C4.8, F55F8.3, pbs-5, C14E2.11, eif-3.H, srw-139, R06A10.3, C41G7.7, F11E6.8, ztf-30, C55B7.10, fbxa-209, C23G10.1, mrpl-19, ugt-20, nhr-67, T05C1.5, nhr-125, bnc-1,
D1086.10, T02H6.5, F16B4.6, ero-1, catp-1, F22E12.1, R07E5.6, K10D3.4, nhr-145, utx-1, str-154, rga-4, C55A1.4, cnc-11, mab-5, unc-89, coq-8, B0554.7, npr-43, gab-1, car-1, srsx-37, epn-1, srh-244, ipla-5,
sap-140, coh-3, picd-1, srh-77, smex-2, Y53G8AR.8, suf-1, H42K12.3, F09G2.1, sri-10, hil-8, mlcd-1, slc-17.8, rps-5, col-108, F52C6.2, Y5H2B.3, cyk-3, tba-2, C48D5.3, mls-1, rhgf-1, F52E4.5, F31A3.5, srh-102,
efr-3, pig-1, W01C8.5, ceh-16, C55A1.15, stt-3, srxa-2, alh-2, Y4C6A.4, ncs-2, abu-7, F01G10.10, Y23H5A.2, F12A10.1, Y54F10BM.20, mask-1, mbf-1, thk-1, srsx-1, pos-1, srh-112, Y47D3B.3, sre-29, F53E10.3, gld-3,
abf-2, fipr-2, col-71, ndua-13, mrp-2, K09C8.9, abtm-1, ocam-1, pvf-1, acr-20, Y5F2A.4, txt-8, eri-3, K08C7.4, zhit-1, F49H12.7, flp-17, F36H9.8, F49E10.2, T28A11.22, F46C8.8, W04B5.3, C18A3.7, sdz-36, eif-3.C,
scrm-4, B0238.15, T10C6.10, R01H2.8, dpf-3, tufm-1, pid-5, F41G4.4, rpb-10, cyb-2.1, F49E11.7, Y94H6A.10, F46B6.10, T28F4.4, Y46G5A.36, C01G10.5, pho-11, H34I24.1, sut-1, F40G9.17, bud-31, F49B2.7, C50B6.1, aqp-12, srw-132,
F19B10.4, dlhd-1, T21C9.13, F17C8.7, F52C6.13, W03D8.5, Y34D9A.7, F47B10.3, gur-4, ttr-34, F54F12.2, unc-132, cdf-1, vha-16, arl-1, prx-19, pqn-25, eef-1G, C50F4.9, ZK1225.2, pigq-1, suox-1, ZC443.3, depd-5, F53G2.2,
ZK228.3, nol-9, M01H9.3, nhr-177, K04F1.1, orai-1, B0228.7, F29D10.1, cdr-1, nyn-2, C08E8.5, srbc-54, btb-19, unc-70, Y51H4A.6, W05F2.4, nanp-1, F08H9.2, gst-17, mix-1, nssp-11, rpn-10, srg-36, plrg-1, dhs-21,
mrt-2, R12E2.15, npp-20, klp-15, F58F6.6, btb-17, prk-1, maph-1.3, idhg-1, F16F9.3, srw-86, nhr-233, ZC581.7, eelo-1, ser-5, Y50D4A.3, M116.2, cars-1, polg-1, snx-27, cest-13, C27H2.2, srh-173, obr-1, lin-10,
W02A2.8, Y73B3A.21, ubc-23, C27F2.10, hrpl-1, srg-23, ztf-22, ZC373.2, Y43F11A.4, jbts-14, psf-2, F40E10.5, his-29, T24H10.5, unc-112, maph-1.2, snt-4, pkd-2, str-122, fbxa-84, T05A12.3, gpc-1, rpt-4, F55A11.7, C44B12.9,
fer-1, gtnt-21, cyl-1, fbxa-115, W08F4.7, try-1, F13H8.1, ipla-6, pde-2, ddx-23, pipp-4P, W10C8.4, natc-3, srx-46, Y71A12C.2, ufd-2, T24C12.3, F12F6.2, Y70C5B.2, tre-1, dex-1, his-13, fbxa-18, F21D5.3, T24D1.3,
nssp-39, C23H5.11, str-134, eaf-1, miz-1, F40G9.19, Y48C3A.20, cyb-1, tbx-8, abl-1, dnj-5, srw-30, srbc-14, ify-1, F49C5.9, pqn-22, hlh-33, T16G12.9, oac-41, mks-2, affl-1, Y39B6A.3, cle-1, D2030.12, dlc-5,
tre-2, T05B9.1, F49F1.8, C18H7.6, rad-54.L, F58F12.2, Y1A5A.1, F53H2.1, degl-2, K09H11.4, srh-239, F26H9.5, K08E5.6, Y50E8A.5, magi-1, col-142, ant-1.3, clec-258, F18A1.7, T09F5.1, F53A2.11, C49C3.20, E01G4.3, lcmt-1, F08A8.8,
sft-1, cup-15, ndub-8, rab-19, mboa-5, ZK829.9, Y48G1BM.7, rga-9, pef-1, nhr-18, cox-14, pals-1, sri-51, str-61, pgp-12, W03G1.5, glc-3, srw-8, gcy-3, F49H12.2, Y26G10.5, 21ur-12634, nemp-1, lgc-24, ttr-25,
clec-103, M04F3.2, F59H6.14, C32E8.1, lgc-48, F11A5.5, unc-30, vpat-1, Y22D7AL.10, Y54G2A.49, Y71H2B.8, rsp-1, ost-1, fubl-1, kin-10, T09D3.3, madf-9, C09E8.4, ptb-1, ets-7, imb-2, ndub-6, mrpl-15, elb-1, R12A1.3,
ZC190.5, mrps-18C, Y39A3B.3, Y65B4BL.4, gmeb-1, Y43C5A.2, aaim-1, F34H10.5, mes-2, fat-1, his-15, ldh-1, bigr-1, npp-22, W04C9.6, kin-3, T22C1.1, fncm-1, C56G3.2, F49E12.12, R10E8.1, ZK669.2, rpc-25, ace-2, nhr-242,
abts-3, fbxa-167, C30F12.3, C04E6.7, F22E5.7, casy-1, K12C11.7, Y48A6B.3, ZK218.11, M04F3.5, zag-1, ced-2, rpl-7, bub-3, ari-1.4, dpsm-1, grl-10, Y39B6A.27, metl-9, srw-142, him-19, rps-27, srt-29, W09C3.8, bet-2,
chil-14, Y39B6A.34, VC5.1, pas-5, clec-211, rol-8, hpk-1, natb-1, cpsf-1, M04D5.3, eps-8, srh-181, ptc-1, sgt-1, R144.10, fbxb-84, C14H10.2, atfs-1, unc-49, kel-10, str-83, dpy-21, pdi-1, T10G3.8, srw-119,
F58F9.3, let-4, srh-25, mes-6, T15B7.15, T24C4.2, clec-109, tir-1, chaf-2, trx-3, bre-4, ins-19, rde-11, T03F1.6, srv-5, T09E8.4, nhr-3, his-35, sti-1, C29E4.12, C53D6.8, AC3.12, R02F2.7, lagr-1, K01A11.1,
sdz-9, F49D11.10, gad-1, C15C6.2, dhc-4, K10D2.8, T10D4.6, bbs-1, gtnt-30, Y55F3AM.13, C08F8.3, cfz-2, C16C10.4, F44E2.7, W02B12.12, E02H9.7, col-61, nssp-2, Y45F10B.13, syd-9, F25B4.8, dmsr-4, sri-67, tag-180, F42G4.6,
pas-6, mars-1, C33C12.4, hdl-1, ZK1053.1, col-68, gfat-1, tcl-2, F54D10.7, C40H1.8, fbxb-97, gop-1, col-114, F44E5.15, Y39A3A.2, sre-56, deg-3, C11H1.9, C14A4.6, F25E5.8, C01A2.6, aph-2, bcat-1, B0393.4, C47B2.9,
srbc-78, scl-10, T16A9.5, mrpl-49, AH9.1, trap-2, bris-1, ceh-43, str-207, cpn-4, srt-23, kbrl-1, R11.3, F14D7.18, C33C12.1, bath-21, T19D12.4, dpy-8, smex-1, F40G9.12, col-111, sipa-1, Y87G2A.16, acs-24, C49F5.3,
fbxb-1, 21ur-15405, W05F2.8, W03D2.11, del-9, F42A6.6, pqn-83, H05C05.1, nhr-285, kin-16, ntl-3, mys-1, snb-7, timm-23, ddr-2, T20B6.2, hint-1, col-149, F56D6.11, Y37E11AL.2, C17E4.11, nmgp-1, dhs-5, F59A1.16, nhr-259,
mct-1, try-12, W03F9.3, gtf-2E2, C13A2.3, ZC239.13, K07A3.3, ZK287.1, oac-55, Y54G11A.17, C55B6.4, F33E2.4, pigt-1, F49B2.3, srsx-6, C09G5.13, C46C11.3, C54E10.6, srj-29, F14B8.5, smg-6, R01H10.4, Y46G5A.14, wah-1, msp-51,
W04A4.6, nep-25, F21H7.3, Y56A3A.16, aly-2, cox-11, C06A1.7, C15C8.6, Y39B6A.29, T24H10.4, har-2, Y57A10C.8, F22B3.5, C02G6.3, lrr-1, bus-17, tsp-21, mcm-5, flcn-1, usp28, Y69H2.10, his-52, C07H6.9, ZK381.58, cpg-19,
Y43F4B.10, C39B5.14, nasp-1, F11A1.2, usp-5, F39D8.3, grl-27, F21F3.4, B0205.9, clec-70, C49A1.1, flad-1, B0273.115, clec-91, ubc-3, F20D6.5, F12F6.1, syd-1, aps-2, let-711, F37D6.3, lpr-2, alfa-1, sup-46, pals-39,
F45D11.1, Y70C5A.2, F30A10.9, Y104H12D.2, smd-1, Y77E11A.12, JC8.7, fil-1, str-102, str-206, dma-1, C39B5.5, sri-71, F31F6.1, lron-11, cyp-34A6, srt-15, F52H2.3, srlf-1, tdc-1, ran-1, faah-5, E02A10.3, cest-15, pho-1,
nlp-33, C35A5.3, T03F6.7, ZK945.6, W04A8.9, tag-322, slcr-46.1, fbxa-20, Y48B6A.10, B0554.4, hrpr-1, Y23H5B.8, C33E10.10, col-163, eftu-2, nssp-40, sydn-1, Y47H9A.1, T11F9.7, srd-26, C49D10.7, C44C1.1, Y73F8A.23, ugt-12, gldi-4,
M79.2, F29A7.3, R119.1, phac-1, F54D11.4, srt-19, W02H5.9, Y87G2A.1, F12A10.8, C40A11.6, F59C12.3, F01E11.3, nspd-9, ZK593.9, T23F11.4, C39E9.8, nep-17, sqv-2, tbx-33, pges-2, pkc-1, ZK1098.11, ndua-5, W02H5.2, W04G5.16,
K04A8.3, C43D7.7, F42F12.14, unc-75, try-15, Y19D10A.11, lam-2, fbxb-41, tbca-1, cat-1, oac-30, kmo-2, math-13, rft-1, F26D2.3, C46A5.1, srw-59, hpo-8, Y73F8A.15, lars-1, F13H10.8, aexr-1, tbx-11, Y38H6C.24, fkb-3,
R07E5.7, T07H3.10, ceh-28, F18A12.2, Y45F10D.6, F11D5.1, K09F6.9, Y57G11C.499, C04E7.5, nhr-66, twk-20, hum-1, clec-122, bath-2, gplb-1, F31E3.6, Y64H9A.2, dct-16, col-84, glf-1, K02A2.5, daf-14, clec-199, pold-2, str-159,
lin-52, tsp-1, str-106, C56G7.2, F48G7.9, C46F11.4, T24E12.13, pmlr-1, zip-8, srt-73, gmpr-1, col-106, ets-4, CD4.5, clec-77, mfsd-13.1, srz-76, viln-1, srg-21, gst-9, R06F6.12, dhcr-7, nhr-153, acs-13, fpn-1.2,
F34D10.9, anp-1, T13G4.1, M57.1, F32A7.8, coel-1, casc-3, F56C9.8, nlp-53, F25H2.4, gfi-3, srt-64, Y73E7A.8, R10D12.13, ZK353.2, nhr-54, Y54G9A.7, ceh-54, F52G3.5, ZC132.8, col-173, W08E3.4, chil-24, lgg-3, tim-1,
oac-59, cdd-2, hen-1, pigw-1, mak-1, ash-2, F15D3.5, enu-3.4, srh-217, C39B10.1, got-2.1, pcf-11, C25H3.3, F09C8.1, Y37H2C.4, Y50D4A.4, pkhm-2, F36D3.5, bath-33, srsx-25, C43D7.8, Y71F9AL.12, mpz-3, zip-4, fbxb-75,
C14A11.5, C17B7.4, ZK354.8, bir-2, F28C6.10, hum-5, ssp-34, D1054.5, eor-1, maa-1, Y110A2AL.1, try-3, pgp-11, lpr-1, hrg-5, F22F7.2, lys-5, ZK792.7, sahd-1, cup-14, hlh-26, garr-1, F55C9.15, C17H12.6, rsa-2,
unc-53, rnp-1, mrpl-54, F47G9.4, dhs-28, C10G11.6, fbxb-11, hrpf-2, add-1, spp-30, his-19, C55A1.7, rpl-23, hrg-10, F16H6.6, Y4C6A.3, T04F3.4, tsct-1, ZK1240.6, mon-2, dmsr-14, Y105C5B.1418, mom-2, D2062.4, K09C4.9,
fog-3, K04C1.2, D2021.4, dbd-17, acr-17, srx-59, sup-26, C27D6.1, C25A11.2, hrg-14, lin-7, C50F2.2, fbxb-115, srh-292, gpb-1, B0545.4, mrp-1, F16G10.11, insc-1, M106.2, eif-3.I, oac-40, nprt-1, lrpc-1, chd-1

Transcription factor: efl-1 (E2F/DP family winged-helix DNA-binding domain-containing protein)
